USP28
Homo sapiens, miEAA, NPInter mature

microRNAs (57):
hsa-miR-1224-3p, hsa-miR-1227-3p, hsa-miR-130a-3p, hsa-miR-130b-3p, hsa-miR-137-3p, hsa-miR-145-3p, hsa-miR-153-3p, hsa-miR-1827, hsa-miR-183-3p, hsa-miR-188-3p, hsa-miR-200b-3p, hsa-miR-200c-3p, hsa-miR-204-5p, hsa-miR-20a-3p, hsa-miR-211-5p, hsa-miR-217-5p, hsa-miR-221-3p, hsa-miR-23a-3p, hsa-miR-23b-3p, hsa-miR-25-3p, hsa-miR-2861, hsa-miR-299-3p, hsa-miR-302b-3p, hsa-miR-302d-3p, hsa-miR-3065-3p,
hsa-miR-3142, hsa-miR-3149, hsa-miR-3163, hsa-miR-3182, hsa-miR-32-3p, hsa-miR-340-3p, hsa-miR-363-3p, hsa-miR-367-3p, hsa-miR-425-3p, hsa-miR-4287, hsa-miR-429, hsa-miR-4300, hsa-miR-433-3p, hsa-miR-448, hsa-miR-455-3p, hsa-miR-495-3p, hsa-miR-500a-3p, hsa-miR-501-3p, hsa-miR-507, hsa-miR-544a, hsa-miR-548c-3p, hsa-miR-557, hsa-miR-570-3p, hsa-miR-615-3p, hsa-miR-623,
hsa-miR-7-1-3p, hsa-miR-7-2-3p, hsa-miR-873-5p, hsa-miR-885-3p, hsa-miR-920, hsa-miR-92a-1-5p, hsa-miR-92b-3p
